# Elevated expression in Oligodendrocytes (cell type) (part 2 of 2)

Organism: Homo sapiens
Source: Human Protein Atlas

Genes, continued:
- CDK3: (cell type enhanced, 6.1 nCPM)
- DSCAML1: (cell type enhanced, 884.9 nCPM)
- SH3GL3: (cell type enhanced, 1310.9 nCPM)
- SLC39A11: (cell type enhanced, 455.8 nCPM)
- BRME1: (cell type enhanced, 3.0 nCPM)
- CDH20: (cell type enhanced, 1120.2 nCPM)
- BACC1 (BPTF associated chromatin complex component 1): (cell type enhanced, 13.0 nCPM)
- BX664615.2: (cell type enhanced, 5.5 nCPM)
- BOLA2B: (cell type enhanced, 11.5 nCPM)
- PCDHGA5: (cell type enhanced, 1.9 nCPM)
- PACS2: (cell type enhanced, 202.8 nCPM)
- ADAMTS4: (cell type enhanced, 71.5 nCPM)
- TVP23C: (group enriched, 93.8 nCPM)
- PLEKHG3: (cell type enhanced, 142.7 nCPM)
- DSCAM: (cell type enhanced, 1297.6 nCPM)
- MYO19: (cell type enhanced, 38.9 nCPM)
- PCDHB14: (group enriched, 4.9 nCPM)
- ADHFE1: (cell type enhanced, 20.5 nCPM)
- SPOCK1: (cell type enhanced, 1142.6 nCPM)
- EGFL8: (cell type enhanced, 9.5 nCPM)
- ZNF8: (group enriched, 9.2 nCPM)
- KBTBD11 (kelch repeat and BTB domain containing 11): (cell type enhanced, 16.2 nCPM)
- ROGDI: (cell type enhanced, 94.9 nCPM)
- ADIPOR2: (cell type enhanced, 457.2 nCPM)
- PRR5L: (cell type enhanced, 340.5 nCPM)
- NALCN: (cell type enhanced, 606.0 nCPM)
- FBN1: (cell type enhanced, 251.2 nCPM)
- AKT3: (cell type enhanced, 572.8 nCPM)
- CHRNB1: (cell type enhanced, 5.4 nCPM)
- TCP10L: (cell type enhanced, 42.8 nCPM)
- P2RX7: (cell type enhanced, 350.2 nCPM)
- CCP110: (cell type enhanced, 289.5 nCPM)
- GP1BB: (cell type enhanced, 18.2 nCPM)
- VARS2: (cell type enhanced, 10.9 nCPM)
- PCYT1B: (cell type enhanced, 59.3 nCPM)
- KCNK4: (cell type enhanced, 1.1 nCPM)
- ZGPAT: (cell type enhanced, 7.5 nCPM)
- KDM4A: (cell type enhanced, 34.7 nCPM)
- LY6H (lymphocyte antigen 6 family member H): (cell type enhanced, 13.4 nCPM)
- ERBB3: (cell type enhanced, 307.1 nCPM)
- PLP1 (proteolipid protein 1): (cell type enriched, 5518.7 nCPM)
- ZFP41: (cell type enhanced, 7.6 nCPM)
- KANSL1 (KAT8 regulatory NSL complex subunit 1): (cell type enhanced, 660.0 nCPM)
- AARSD1: (group enriched, 14.4 nCPM)
- PTK2: (cell type enhanced, 1291.5 nCPM)
- NCKAP5: (cell type enhanced, 2237.0 nCPM)
- BABAM1: (cell type enhanced, 22.2 nCPM)
- HSD17B3: (cell type enriched, 79.2 nCPM)
- GLDN: (group enriched, 606.7 nCPM)
- PCDHGA6: (cell type enhanced, 3.7 nCPM)
- HS3ST5: (cell type enhanced, 676.4 nCPM)
- PLEKHH1: (cell type enhanced, 854.7 nCPM)
- CLCN4: (cell type enhanced, 86.2 nCPM)
- TFEB: (cell type enhanced, 171.6 nCPM)
- ZNF892: (cell type enhanced, 47.2 nCPM)
- S1PR5: (cell type enhanced, 25.2 nCPM)
- ZNF568: (cell type enhanced, 43.6 nCPM)
- TMEM144: (cell type enriched, 1569.6 nCPM)
- HYPK: (group enriched, 28.3 nCPM)
- GJC2: (group enriched, 41.1 nCPM)
- PDE8A: (cell type enhanced, 1223.4 nCPM)
- DTX4: (cell type enhanced, 49.4 nCPM)
- ZBTB4: (cell type enhanced, 38.6 nCPM)
- ZNF625: (group enriched, 8.8 nCPM)
- HHATL: (cell type enhanced, 72.7 nCPM)
- TMC6: (cell type enhanced, 104.1 nCPM)
- PRKAG1: (cell type enhanced, 30.3 nCPM)
- APC2: (cell type enhanced, 40.9 nCPM)
- APBA2 (amyloid beta precursor protein binding family A member 2): (cell type enhanced, 107.1 nCPM)
- GALNT15: (cell type enhanced, 71.5 nCPM)
- PRIMA1 (proline rich membrane anchor 1): (cell type enhanced, 86.8 nCPM)
- TLCD4: (cell type enhanced, 36.8 nCPM)
- TMEM273: (cell type enhanced, 27.0 nCPM)
- ATF6B: (cell type enhanced, 17.9 nCPM)
- CHKB: (cell type enhanced, 26.1 nCPM)
- TBCEL: (cell type enhanced, 50.0 nCPM)
- PCSK6: (cell type enhanced, 635.9 nCPM)
- CERCAM: (cell type enhanced, 679.2 nCPM)
- CTNND2: (cell type enhanced, 920.0 nCPM)
- HNRNPL: (cell type enhanced, 66.4 nCPM)
- TBC1D12 (TBC1 domain family member 12): (cell type enhanced, 273.6 nCPM)
- OR2M3: (cell type enhanced, 2.0 nCPM)
- SMIM11: (cell type enhanced, 1.5 nCPM)
- CTIF: (cell type enhanced, 95.3 nCPM)
- ARAP2 (ArfGAP with RhoGAP domain, ankyrin repeat and PH domain 2): (cell type enhanced, 986.5 nCPM)
- ZNF497: (cell type enhanced, 5.0 nCPM)
- FAM124A: (cell type enhanced, 277.5 nCPM)
- SERF1A: (cell type enhanced, 1.4 nCPM)
- SPECC1L: (group enriched, 117.5 nCPM)
- CACFD1: (cell type enhanced, 7.4 nCPM)
- AJAP1 (adherens junctions associated protein 1): (cell type enhanced, 38.5 nCPM)
- TMTC4: (cell type enriched, 245.3 nCPM)
- KLHL4: (cell type enhanced, 325.6 nCPM)
- RPP21: (cell type enhanced, 22.9 nCPM)
- C1orf198: (cell type enhanced, 86.6 nCPM)
- PCDHGA10: (group enriched, 10.0 nCPM)
- TRIM9: (cell type enhanced, 204.0 nCPM)
- PLPP4: (cell type enhanced, 49.0 nCPM)
- PAM16: (cell type enhanced, 28.2 nCPM)
- ADGRB2 (adhesion G protein-coupled receptor B2): (cell type enhanced, 16.7 nCPM)
- TCP11L2: (cell type enhanced, 121.7 nCPM)
- ZNF345: (cell type enhanced, 55.5 nCPM)
- PCDHA5: (cell type enhanced, 1.2 nCPM)
- KLHL3: (cell type enhanced, 105.7 nCPM)
- TIGD5: (cell type enhanced, 3.5 nCPM)
- CORT: (cell type enhanced, 1.9 nCPM)
- SMIM10L1: (cell type enhanced, 21.3 nCPM)
- OR2L13: (cell type enhanced, 6.3 nCPM)
- MYO5A: (cell type enhanced, 579.7 nCPM)
- MISO1: (cell type enhanced, 16.8 nCPM)
- TMC7: (cell type enhanced, 135.6 nCPM)
- SAP25: (cell type enhanced, 8.3 nCPM)
- DDR1: (cell type enhanced, 78.5 nCPM)
- NRXN2: (cell type enhanced, 50.8 nCPM)
- ENSG00000203546: (cell type enhanced, 63.8 nCPM)
- STMN4: (cell type enhanced, 234.7 nCPM)
- MAP4K5: (cell type enhanced, 906.8 nCPM)
- OLIG1 (oligodendrocyte transcription factor 1): (group enriched, 247.7 nCPM)
- CPOX: (group enriched, 27.9 nCPM)
- PMF1: (cell type enhanced, 32.9 nCPM)
- IDS (iduronate 2-sulfatase): (cell type enhanced, 70.8 nCPM)
- PDE4B (phosphodiesterase 4B): (cell type enhanced, 4839.5 nCPM)
- DCAF11: (cell type enhanced, 14.1 nCPM)
- FAIM2: (cell type enhanced, 102.3 nCPM)
- COLGALT2: (cell type enhanced, 414.7 nCPM)
- TLL2: (cell type enhanced, 20.9 nCPM)
- SYT9: (cell type enhanced, 190.0 nCPM)
- DST: (cell type enhanced, 1791.2 nCPM)
- TNNI3K: (cell type enhanced, 78.6 nCPM)
- ANKS6: (cell type enhanced, 65.6 nCPM)
- SLITRK2: (cell type enhanced, 44.1 nCPM)
- TMEM64: (cell type enhanced, 108.2 nCPM)
- HID1: (cell type enhanced, 65.3 nCPM)
- TMPRSS5: (cell type enhanced, 27.3 nCPM)
- ZNF223 (zinc finger protein 223): (group enriched, 6.6 nCPM)
- OPALIN: (cell type enriched, 513.9 nCPM)
- C11orf52: (cell type enhanced, 1.0 nCPM)
- ATG4C: (cell type enhanced, 481.7 nCPM)
- TSEN34: (cell type enhanced, 6.9 nCPM)
- LGI3: (cell type enhanced, 97.2 nCPM)
- ZNF536: (cell type enhanced, 1122.5 nCPM)
- SEPTIN8: (cell type enhanced, 184.7 nCPM)
- ZCCHC24: (cell type enhanced, 215.4 nCPM)
- RING1: (cell type enhanced, 28.6 nCPM)
- CDC42 (cell division cycle 42): (cell type enhanced, 97.3 nCPM)
- ERBIN: (cell type enhanced, 1371.3 nCPM)
- PPP1R3F: (cell type enhanced, 40.8 nCPM)
- CDC14B: (cell type enhanced, 402.2 nCPM)
- SCD: (cell type enhanced, 541.0 nCPM)
- LSAMP: (cell type enhanced, 2509.2 nCPM)
- DOCK10: (cell type enhanced, 2022.0 nCPM)
- CPNE2: (cell type enhanced, 114.7 nCPM)
- FAM222A: (cell type enhanced, 106.7 nCPM)
- ZDHHC9: (cell type enhanced, 173.0 nCPM)
- SALL1: (cell type enhanced, 40.5 nCPM)
- GJB1: (cell type enhanced, 65.1 nCPM)
- MEMO1: (group enriched, 168.9 nCPM)
- PRTFDC1: (cell type enhanced, 139.8 nCPM)
- PPP2R2B: (cell type enhanced, 6649.5 nCPM)
- ARPC4: (cell type enhanced, 20.9 nCPM)
- PLSCR3: (group enriched, 4.0 nCPM)
- PTDSS2: (cell type enhanced, 39.2 nCPM)
- PRKCQ: (cell type enhanced, 107.4 nCPM)
- BLOC1S5: (cell type enhanced, 3.8 nCPM)
- SLC22A15: (cell type enhanced, 355.6 nCPM)
- CAPN3: (cell type enriched, 301.4 nCPM)
- ABCF2: (group enriched, 11.2 nCPM)
- PALM2AKAP2: (cell type enhanced, 987.2 nCPM)
- JAM3: (cell type enhanced, 383.7 nCPM)
- RNF130: (cell type enhanced, 719.1 nCPM)
- CRELD1: (cell type enhanced, 30.1 nCPM)
- SLC52A2: (cell type enhanced, 6.6 nCPM)
- ZNF251: (cell type enhanced, 52.8 nCPM)
- MSANTD3: (cell type enhanced, 31.5 nCPM)
- RIPPLY2: (cell type enhanced, 6.6 nCPM)
- COBL: (cell type enhanced, 680.6 nCPM)
- FAM221A (family with sequence similarity 221 member A): (cell type enhanced, 98.0 nCPM)
- KIAA1755: (cell type enhanced, 191.1 nCPM)
- FANCL: (cell type enhanced, 180.3 nCPM)
- VPS53: (cell type enhanced, 108.9 nCPM)
- TRIM39: (group enriched, 6.4 nCPM)
- CLDND1: (cell type enhanced, 681.9 nCPM)
- RAB4B: (group enriched, 57.6 nCPM)
- GTF2IRD2: (cell type enhanced, 22.5 nCPM)
- IFNA13: (cell type enriched, 3.0 nCPM)
- KBTBD4: (cell type enhanced, 5.1 nCPM)
- SLC25A13 (solute carrier family 25 member 13): (cell type enhanced, 485.3 nCPM)
- KCTD8: (cell type enhanced, 649.2 nCPM)
- ZNF852: (cell type enhanced, 13.1 nCPM)
- DPYSL2: (cell type enhanced, 588.8 nCPM)
- SLAIN1: (cell type enhanced, 1223.5 nCPM)
- RCAN1: (cell type enhanced, 86.1 nCPM)
- GOLGA8N: (cell type enhanced, 5.8 nCPM)
- TP53TG5: (cell type enhanced, 195.0 nCPM)
- KDM5D: (cell type enhanced, 80.2 nCPM)
- TUBB: (cell type enhanced, 31.4 nCPM)
- SCD5: (cell type enhanced, 940.1 nCPM)
- OLIG2: (group enriched, 70.2 nCPM)
- WDFY1: (cell type enhanced, 63.2 nCPM)
- SMN2: (cell type enhanced, 8.2 nCPM)
- PABPN1 (poly(A) binding protein nuclear 1): (cell type enhanced, 137.6 nCPM)
- MTMR7: (cell type enhanced, 197.8 nCPM)
- VXN: (cell type enhanced, 37.1 nCPM)
- DLC1: (cell type enhanced, 935.0 nCPM)
- PSMA2: (cell type enhanced, 10.7 nCPM)
- ENSG00000265118: (cell type enhanced, 2.7 nCPM)
- CNTNAP4: (cell type enhanced, 1.1 nCPM)
- KCNJ10: (cell type enhanced, 109.5 nCPM)
- BTBD3: (cell type enhanced, 243.9 nCPM)
- TCF12: (cell type enhanced, 2034.9 nCPM)
- VPS52: (cell type enhanced, 27.2 nCPM)
- KCTD7: (cell type enhanced, 52.7 nCPM)
- LENG8: (cell type enhanced, 104.2 nCPM)
- RASGRP3: (cell type enhanced, 216.8 nCPM)
- NLGN3: (cell type enhanced, 58.2 nCPM)
- NKAIN1: (cell type enhanced, 39.3 nCPM)
- SNX15: (cell type enhanced, 12.9 nCPM)
- NACAD (NAC alpha domain containing): (cell type enhanced, 40.2 nCPM)
- MIEF2: (cell type enhanced, 4.2 nCPM)
- TMEM125: (cell type enhanced, 86.3 nCPM)
- CHN2: (cell type enhanced, 498.4 nCPM)
- ADGRL3: (cell type enhanced, 1056.3 nCPM)
- ZDHHC20: (cell type enhanced, 445.4 nCPM)
- TARS3: (cell type enhanced, 272.3 nCPM)
- ADORA1: (cell type enhanced, 55.1 nCPM)
- ARHGAP17: (cell type enhanced, 97.2 nCPM)
- PPP1R14A (protein phosphatase 1 regulatory inhibitor subunit 14A): (cell type enhanced, 432.7 nCPM)
- NUP160: (cell type enhanced, 74.5 nCPM)
- APLN: (cell type enhanced, 4.6 nCPM)
- LDB3: (group enriched, 297.4 nCPM)
- EVI2A (ecotropic viral integration site 2A): (cell type enhanced, 74.3 nCPM)
- MAP4K4: (cell type enhanced, 1371.9 nCPM)
- HSF1: (cell type enhanced, 21.8 nCPM)
- ARHGAP33: (cell type enhanced, 31.9 nCPM)
- CYP2J2: (cell type enhanced, 80.2 nCPM)
- DUS4L: (cell type enhanced, 12.5 nCPM)
- PPP1R16B (protein phosphatase 1 regulatory subunit 16B): (cell type enhanced, 421.9 nCPM)
- AP3S2: (cell type enhanced, 67.6 nCPM)
- DEMA1 (DPM1 ER membrane anchor 1): (cell type enhanced, 19.7 nCPM)
- TRAPPC12: (cell type enhanced, 97.6 nCPM)
- RAB39B: (cell type enhanced, 9.9 nCPM)
- TRIM2: (cell type enhanced, 1616.1 nCPM)
- MAP1A: (cell type enhanced, 77.7 nCPM)
- CBY3: (cell type enhanced, 2.1 nCPM)
- LARP6: (cell type enhanced, 141.9 nCPM)
- HILPDA: (cell type enhanced, 4.5 nCPM)
- ZNF623: (cell type enhanced, 12.8 nCPM)
- GPS2: (cell type enhanced, 42.9 nCPM)
- GSK3A: (cell type enhanced, 12.4 nCPM)
- ZNF10: (cell type enhanced, 59.8 nCPM)
- DHPS: (cell type enhanced, 23.0 nCPM)
- TOMM6: (group enriched, 31.1 nCPM)
- EPHB1: (cell type enhanced, 222.0 nCPM)
- MT3: (cell type enhanced, 80.6 nCPM)
- TMEM235 (transmembrane protein 235): (cell type enriched, 173.5 nCPM)
- MTMR10: (cell type enhanced, 159.3 nCPM)
- MISP3: (cell type enhanced, 11.8 nCPM)
- FANCB: (cell type enhanced, 34.7 nCPM)
- ENTREP3: (cell type enhanced, 9.4 nCPM)
- MICAL3: (cell type enhanced, 359.7 nCPM)
- SENP3: (group enriched, 18.4 nCPM)
- PEX5L: (cell type enhanced, 2214.1 nCPM)
- CHD4: (cell type enhanced, 77.9 nCPM)
- C6orf47: (cell type enhanced, 7.7 nCPM)
- MDGA2: (cell type enhanced, 766.7 nCPM)
- ARHGAP1: (cell type enhanced, 147.2 nCPM)
- CORO7: (cell type enhanced, 40.7 nCPM)
- C7orf25: (group enriched, 8.8 nCPM)
- RNF229: (cell type enhanced, 9.5 nCPM)
- CLK2: (cell type enhanced, 14.2 nCPM)
- TRO: (cell type enhanced, 17.7 nCPM)
- PLAAT3: (cell type enhanced, 348.4 nCPM)
- ZC2HC1B: (cell type enhanced, 1.3 nCPM)
- FNTB: (cell type enhanced, 111.8 nCPM)
- MAP7: (cell type enhanced, 1845.9 nCPM)
- GPSM2: (cell type enhanced, 193.6 nCPM)
- RNASEK: (cell type enhanced, 86.9 nCPM)
- B4GALNT4 (beta-1,4-N-acetyl-galactosaminyltransferase 4): (cell type enhanced, 36.6 nCPM)
- SHB: (cell type enhanced, 78.9 nCPM)
- CARNS1 (carnosine synthase 1): (cell type enriched, 418.2 nCPM)
- ADAM33: (cell type enhanced, 33.7 nCPM)
- RCBTB1: (cell type enhanced, 94.1 nCPM)
- TBC1D9B: (cell type enhanced, 32.3 nCPM)
- ANGPTL2: (cell type enhanced, 43.3 nCPM)
- TTYH2: (cell type enhanced, 302.4 nCPM)
- FUT9: (cell type enhanced, 350.9 nCPM)
- INTS3: (cell type enhanced, 41.0 nCPM)
- ANK2: (cell type enhanced, 1582.7 nCPM)
- TMCC2: (cell type enhanced, 86.1 nCPM)
- ABHD6: (cell type enhanced, 117.7 nCPM)
- TRPC5: (cell type enhanced, 22.0 nCPM)
- EIF4A1: (cell type enhanced, 54.1 nCPM)
- VRK2: (cell type enhanced, 494.8 nCPM)
- IFT80 (intraflagellar transport 80): (cell type enhanced, 238.6 nCPM)
- QRICH1: (cell type enhanced, 44.5 nCPM)
- VPS33A: (group enriched, 24.0 nCPM)
- LRRC7: (cell type enhanced, 442.2 nCPM)
- HEPACAM (hepatic and glial cell adhesion molecule): (cell type enhanced, 236.6 nCPM)
- BRSK1: (cell type enhanced, 62.2 nCPM)
- PSRC1: (cell type enhanced, 72.2 nCPM)
- OR2AK2: (cell type enhanced, 1.1 nCPM)
- PDE1A: (cell type enhanced, 1141.7 nCPM)
- TNFRSF6B: (cell type enhanced, 4.9 nCPM)
- RAB43: (cell type enhanced, 3.9 nCPM)
- SNX30: (cell type enhanced, 155.4 nCPM)
- GRIK2: (cell type enhanced, 481.2 nCPM)
- SHISA7: (cell type enhanced, 24.7 nCPM)
- FAM131B: (cell type enhanced, 30.9 nCPM)
- RNF13: (cell type enhanced, 598.4 nCPM)
- ZNF23: (group enriched, 16.3 nCPM)
- ST3GAL5: (cell type enhanced, 208.2 nCPM)
- PIK3R2: (group enriched, 11.7 nCPM)
- MEGF10: (cell type enhanced, 455.9 nCPM)
- JAKMIP2: (cell type enhanced, 250.7 nCPM)
- ZNF546: (cell type enhanced, 27.1 nCPM)
- LYNX1: (cell type enhanced, 14.3 nCPM)
- DDX51: (cell type enhanced, 12.6 nCPM)
- RABGEF1: (group enriched, 328.0 nCPM)
- MAML1: (cell type enhanced, 24.9 nCPM)
- ALKBH6: (cell type enhanced, 7.6 nCPM)
- DENND11: (cell type enhanced, 100.6 nCPM)
- KIAA0930 (KIAA0930): (cell type enhanced, 251.7 nCPM)
- PCDH20: (cell type enhanced, 3.1 nCPM)
- SLC9A9: (cell type enhanced, 467.9 nCPM)
- TREX1: (cell type enhanced, 7.5 nCPM)
- PRSS53: (cell type enhanced, 3.4 nCPM)
- GLRA2: (cell type enhanced, 21.1 nCPM)
- SEMA4D: (cell type enhanced, 483.4 nCPM)
- NCAM1: (cell type enhanced, 1441.0 nCPM)
- TNR (tenascin R): (cell type enhanced, 676.3 nCPM)
- THNSL1: (cell type enhanced, 8.2 nCPM)
- FNBP1: (cell type enhanced, 669.4 nCPM)
- SARNP: (cell type enhanced, 59.8 nCPM)
- COQ8A: (cell type enhanced, 26.9 nCPM)
- NIPA1: (cell type enhanced, 70.2 nCPM)
- PLA2G4C: (cell type enhanced, 152.6 nCPM)
- ABHD17B: (cell type enhanced, 208.4 nCPM)
- DNASE1L2: (cell type enhanced, 2.6 nCPM)
- HSPA1L: (cell type enhanced, 1.2 nCPM)
- STXBP6: (cell type enhanced, 259.5 nCPM)
- RAPGEF3: (cell type enhanced, 53.3 nCPM)
- TEN1: (cell type enhanced, 3.6 nCPM)
- DIP2C: (cell type enhanced, 734.7 nCPM)
- EFNA4: (cell type enhanced, 1.1 nCPM)
- CRB2: (cell type enhanced, 32.1 nCPM)
- FYN: (cell type enhanced, 813.6 nCPM)
- RNF125: (cell type enhanced, 70.9 nCPM)
- SERTAD4: (cell type enhanced, 6.7 nCPM)
- PRUNE2: (cell type enhanced, 1226.8 nCPM)
- MED22: (cell type enhanced, 7.3 nCPM)
- LUC7L2 (LUC7 like 2, pre-mRNA splicing factor): (cell type enhanced, 315.1 nCPM)
- CRB1: (cell type enhanced, 297.7 nCPM)
- DHRS1: (cell type enhanced, 17.7 nCPM)
- ENSG00000285953: (cell type enhanced, 14.7 nCPM)
- TMEM132B: (cell type enhanced, 245.7 nCPM)
- PKP4: (cell type enhanced, 1268.3 nCPM)
- KLF13: (cell type enhanced, 76.4 nCPM)
- BCAN: (group enriched, 154.3 nCPM)
- DNAJB2: (cell type enhanced, 160.3 nCPM)
- NOMO3: (cell type enhanced, 15.3 nCPM)
- SDCCAG8: (cell type enhanced, 399.9 nCPM)
- BMERB1: (cell type enhanced, 92.6 nCPM)
- PREX2: (cell type enhanced, 356.6 nCPM)
- BIN1: (cell type enhanced, 299.9 nCPM)
- ARFGEF3: (cell type enhanced, 480.8 nCPM)
- DDO: (cell type enhanced, 10.2 nCPM)
- CAMK2N1 (calcium/calmodulin dependent protein kinase II inhibitor 1): (cell type enhanced, 288.0 nCPM)
- GATAD1: (cell type enhanced, 122.8 nCPM)
- ERCC5: (group enriched, 45.0 nCPM)
- MYH15: (cell type enhanced, 14.2 nCPM)
- EPB41L2: (cell type enhanced, 594.1 nCPM)
- CREG2: (cell type enhanced, 23.3 nCPM)
- DBNDD2: (cell type enriched, 618.9 nCPM)
- DCAF8: (cell type enhanced, 75.0 nCPM)
- SMG8: (cell type enhanced, 4.9 nCPM)
- ZBED11: (cell type enhanced, 51.5 nCPM)
- UAP1L1: (cell type enhanced, 23.2 nCPM)
- FIGN: (cell type enhanced, 368.5 nCPM)
- FAM220A: (cell type enhanced, 2.3 nCPM)
- CADM4: (cell type enhanced, 95.2 nCPM)
- GTF2H4: (cell type enhanced, 6.1 nCPM)
- SORT1: (cell type enhanced, 612.1 nCPM)
- MDFIC2: (cell type enhanced, 5.4 nCPM)
- FAXDC2 (fatty acid hydroxylase domain containing 2): (cell type enhanced, 245.1 nCPM)
- RNF112: (cell type enhanced, 6.1 nCPM)
- HIGD1C: (cell type enhanced, 4.9 nCPM)
- PIP4K2B (phosphatidylinositol-5-phosphate 4-kinase type 2 beta): (cell type enhanced, 32.9 nCPM)
- AS3MT: (cell type enhanced, 7.3 nCPM)
- RBM34: (cell type enhanced, 20.8 nCPM)
- CPAP: (cell type enhanced, 62.8 nCPM)
- HSPB2: (cell type enhanced, 4.3 nCPM)
- ZNF676: (cell type enhanced, 39.3 nCPM)
- SHROOM4: (cell type enhanced, 583.8 nCPM)
- GPR37: (group enriched, 380.2 nCPM)
- STIMATE: (cell type enhanced, 28.4 nCPM)
- GDAP1: (cell type enhanced, 247.5 nCPM)
- MOAP1: (cell type enhanced, 14.5 nCPM)
- IFITM10: (cell type enhanced, 3.2 nCPM)
- ATP10B: (cell type enhanced, 504.8 nCPM)
- ARL17A: (cell type enhanced, 24.4 nCPM)
- IFNAR2: (cell type enhanced, 38.7 nCPM)
- BFAR: (cell type enhanced, 22.1 nCPM)
- C10orf90: (cell type enhanced, 1102.3 nCPM)
- CREB5 (cAMP responsive element binding protein 5): (cell type enhanced, 878.6 nCPM)
- XNDC1N: (cell type enhanced, 49.3 nCPM)
- INO80B: (cell type enhanced, 5.1 nCPM)
- SHANK3: (cell type enhanced, 60.0 nCPM)
- IFRD1: (cell type enhanced, 49.9 nCPM)
- TRAPPC5: (cell type enhanced, 30.2 nCPM)
- TBC1D24: (cell type enhanced, 12.0 nCPM)
- ZNF469: (cell type enhanced, 20.3 nCPM)
- CPT1B: (cell type enhanced, 12.1 nCPM)
- SPOUT1 (SPOUT domain containing methyltransferase 1): (cell type enhanced, 11.2 nCPM)
- CNTNAP2: (cell type enhanced, 1222.4 nCPM)
- UBE2W: (cell type enhanced, 90.1 nCPM)
- PHACTR3: (cell type enhanced, 473.7 nCPM)
- RCC2: (cell type enhanced, 27.5 nCPM)
- ZIC4: (cell type enhanced, 8.0 nCPM)
- GARNL3: (cell type enhanced, 207.7 nCPM)
- EXOC6B: (cell type enhanced, 1149.5 nCPM)
- DAAM2: (cell type enhanced, 563.4 nCPM)
- MND1: (cell type enriched, 45.0 nCPM)
- PAQR4: (cell type enhanced, 61.0 nCPM)
- OMG: (cell type enhanced, 191.4 nCPM)
- FTCDNL1: (cell type enhanced, 131.3 nCPM)
- DNM3: (cell type enhanced, 2116.5 nCPM)
- HAUS3 (HAUS augmin like complex subunit 3): (cell type enhanced, 2.5 nCPM)
- LDLRAD3: (cell type enhanced, 251.8 nCPM)
- NHLH2: (cell type enhanced, 7.3 nCPM)
- SAMD1: (cell type enhanced, 9.7 nCPM)
- ZNF436: (cell type enhanced, 5.1 nCPM)
- ASPA: (cell type enhanced, 338.6 nCPM)
- DLG2: (cell type enhanced, 4673.4 nCPM)
- KAZN: (cell type enhanced, 1545.0 nCPM)
- ZNHIT3 (zinc finger HIT-type containing 3): (cell type enhanced, 21.5 nCPM)
- DPYD: (cell type enhanced, 1526.4 nCPM)
- TMX2: (group enriched, 53.0 nCPM)
- SPNS1: (cell type enhanced, 16.9 nCPM)
- ZMYM6: (cell type enhanced, 52.5 nCPM)
- SLC71A1: (cell type enhanced, 24.1 nCPM)
- CNP: (cell type enriched, 842.6 nCPM)
- EDC4: (cell type enhanced, 14.7 nCPM)
- MTMR9: (cell type enhanced, 56.4 nCPM)
- FCHO1: (cell type enhanced, 70.5 nCPM)
- LIMCH1 (LIM and calponin homology domains 1): (cell type enhanced, 1182.4 nCPM)
- MLLT6 (MLLT6, PHD finger containing): (cell type enhanced, 42.5 nCPM)
- TJP2: (cell type enhanced, 63.4 nCPM)
- TTLL11: (cell type enhanced, 312.6 nCPM)
- SEPTIN4: (cell type enhanced, 275.1 nCPM)
- TMEFF2: (cell type enhanced, 1438.5 nCPM)
- PSAT1: (cell type enhanced, 110.6 nCPM)
- MCM8: (cell type enhanced, 9.9 nCPM)
- DCP1B: (cell type enhanced, 41.1 nCPM)
- AKAP6: (cell type enhanced, 1258.9 nCPM)
- ENSG00000285218: (group enriched, 239.1 nCPM)
- RNF144A (ring finger protein 144A): (cell type enhanced, 493.7 nCPM)
- PEX26: (cell type enhanced, 18.4 nCPM)
- NRN1L (neuritin 1 like): (cell type enhanced, 2.0 nCPM)
- EFHD1: (cell type enhanced, 216.3 nCPM)
- ZNF280D (zinc finger protein 280D): (cell type enhanced, 334.4 nCPM)
- MTCL3: (group enriched, 21.3 nCPM)
- SLC16A1: (cell type enhanced, 38.1 nCPM)
- SYNJ2: (cell type enhanced, 615.9 nCPM)
- APCDD1: (cell type enhanced, 102.7 nCPM)
- SERPINI1: (cell type enhanced, 171.3 nCPM)
- GALT: (cell type enhanced, 15.4 nCPM)
- GNAI1: (cell type enhanced, 505.9 nCPM)
- RIGI: (cell type enhanced, 26.3 nCPM)
- CPEB2: (cell type enhanced, 397.7 nCPM)
- OR2L5: (cell type enhanced, 12.8 nCPM)
- FA2H (fatty acid 2-hydroxylase): (cell type enhanced, 472.0 nCPM)
- ZNF501 (zinc finger protein 501): (cell type enhanced, 5.3 nCPM)
- HSPA1A (heat shock protein family A (Hsp70) member 1A): (cell type enhanced, 190.1 nCPM)
- UNC79: (cell type enhanced, 218.3 nCPM)
- SMOC1: (cell type enhanced, 310.2 nCPM)
- NT5DC1: (cell type enhanced, 443.7 nCPM)
- MAPT: (group enriched, 379.1 nCPM)
- INSYN2B: (cell type enhanced, 143.2 nCPM)
- NUAK1: (cell type enhanced, 95.6 nCPM)
- GRIA3: (cell type enhanced, 155.1 nCPM)
- PLPPR1: (cell type enhanced, 553.6 nCPM)
- GNG10 (G protein subunit gamma 10): (cell type enhanced, 19.6 nCPM)
- TMTC2: (cell type enhanced, 2383.5 nCPM)
- DACT3: (cell type enhanced, 39.1 nCPM)
- TRIM46: (cell type enhanced, 10.7 nCPM)
- BACE1: (cell type enhanced, 148.0 nCPM)
- PRR18: (cell type enriched, 74.5 nCPM)
- AMER2: (group enriched, 358.9 nCPM)
- TAS2R14: (cell type enhanced, 1.1 nCPM)
- KLRC4: (cell type enhanced, 1.6 nCPM)
- PYCR2: (cell type enhanced, 30.8 nCPM)
- CEP63: (cell type enhanced, 89.5 nCPM)
- SIK3: (cell type enhanced, 2587.8 nCPM)
- PRKACA: (cell type enhanced, 20.8 nCPM)
- HOGA1: (cell type enhanced, 15.4 nCPM)
- FPGT: (cell type enhanced, 64.3 nCPM)
- GPRASP3: (cell type enhanced, 26.8 nCPM)
- BORCS5: (cell type enhanced, 144.1 nCPM)
- RFTN2: (cell type enhanced, 506.4 nCPM)
- CEP170: (cell type enhanced, 314.7 nCPM)
- ALDH8A1: (cell type enhanced, 25.7 nCPM)
- MADCAM1: (cell type enhanced, 19.9 nCPM)
- SGK1: (cell type enhanced, 763.2 nCPM)
- ZNF502: (cell type enhanced, 4.2 nCPM)
- FDFT1: (cell type enhanced, 137.3 nCPM)
- MBP: (group enriched, 4147.7 nCPM)
- CCDC144A: (cell type enhanced, 59.6 nCPM)
- ZNF488: (cell type enhanced, 41.0 nCPM)
- ST18: (cell type enriched, 4251.0 nCPM)
- AGAP5: (cell type enhanced, 10.0 nCPM)
- MDC1: (cell type enhanced, 13.9 nCPM)
- KCNJ2: (cell type enhanced, 159.0 nCPM)
- SHTN1: (cell type enhanced, 1442.2 nCPM)
- SLC6A15: (cell type enhanced, 64.1 nCPM)
- DDX47: (cell type enhanced, 15.7 nCPM)
- GPR62: (cell type enriched, 28.9 nCPM)
- CORO2B: (cell type enhanced, 163.6 nCPM)
- CCDC88A: (cell type enhanced, 952.9 nCPM)
- SGK2: (cell type enhanced, 34.2 nCPM)
- KIF6: (cell type enhanced, 325.1 nCPM)
- TTL: (cell type enhanced, 108.2 nCPM)
- RAD50 (RAD50 double strand break repair protein): (group enriched, 124.0 nCPM)
- FBXL7: (cell type enhanced, 952.4 nCPM)
- ZNF197: (cell type enhanced, 53.3 nCPM)
- HOXD1: (cell type enhanced, 16.7 nCPM)
- RFFL: (cell type enhanced, 105.6 nCPM)
- PANK4: (cell type enhanced, 5.4 nCPM)
- TMEM169: (cell type enhanced, 16.2 nCPM)
- IL11RA: (cell type enhanced, 9.3 nCPM)
- SCHIP1: (cell type enhanced, 317.1 nCPM)
- BGLAP: (cell type enhanced, 2.9 nCPM)
- ELMO1: (cell type enhanced, 1828.8 nCPM)
- ZFYVE16: (cell type enhanced, 871.5 nCPM)
- APLP1: (cell type enhanced, 626.1 nCPM)
- BMPER: (cell type enhanced, 267.6 nCPM)
- ATP8A1: (cell type enhanced, 1233.4 nCPM)
- DICER1: (cell type enhanced, 444.8 nCPM)
- BBS1: (group enriched, 18.4 nCPM)
- KIAA0408: (cell type enhanced, 15.7 nCPM)
- ZNF222: (cell type enhanced, 2.9 nCPM)
- ACTN4: (cell type enhanced, 150.6 nCPM)
- PAQR6: (cell type enhanced, 64.5 nCPM)
- PDCD6: (cell type enhanced, 60.8 nCPM)
- POLR3E (RNA polymerase III subunit E): (cell type enhanced, 22.1 nCPM)
- TMEM63A: (cell type enhanced, 228.8 nCPM)
- NDP: (cell type enhanced, 13.1 nCPM)
- MKRN3: (cell type enhanced, 195.8 nCPM)
- SLX1A: (cell type enhanced, 8.1 nCPM)
- LLGL1: (cell type enhanced, 22.4 nCPM)
- FAM47E: (cell type enhanced, 19.0 nCPM)
- LRRTM1: (cell type enhanced, 7.9 nCPM)
- ABCB6: (group enriched, 8.7 nCPM)
- TSPAN5: (cell type enhanced, 572.6 nCPM)
- SRSF6: (cell type enhanced, 103.2 nCPM)
- PVALEF: (cell type enhanced, 8.0 nCPM)
- MYG1: (cell type enhanced, 11.6 nCPM)
- RBM14: (group enriched, 34.8 nCPM)
- PLD1: (cell type enhanced, 577.1 nCPM)
- AGPAT5 (1-acylglycerol-3-phosphate O-acyltransferase 5): (cell type enhanced, 64.3 nCPM)
- ZNF707: (cell type enhanced, 3.2 nCPM)
- GNG7: (cell type enhanced, 337.8 nCPM)
- SPATC1L: (cell type enhanced, 8.1 nCPM)
- DOCK1: (cell type enhanced, 600.2 nCPM)
- OSBP2: (cell type enhanced, 283.4 nCPM)
- TCF20: (cell type enhanced, 100.6 nCPM)
- ACP7: (group enriched, 11.4 nCPM)
- GPM6B: (cell type enhanced, 1811.1 nCPM)
- PRRG1: (cell type enriched, 234.5 nCPM)
- ITCH: (cell type enhanced, 360.6 nCPM)
- ANKRD36: (cell type enhanced, 258.0 nCPM)
- PAQR8: (cell type enhanced, 1.1 nCPM)
- ODAPH: (cell type enhanced, 3.0 nCPM)
- CLDN11: (cell type enhanced, 2.8 nCPM)
- STX16: (group enriched, 53.4 nCPM)
- TJAP1: (cell type enhanced, 121.0 nCPM)
- ACACA: (cell type enhanced, 259.6 nCPM)
- PCDH9: (cell type enhanced, 13244.2 nCPM)
- PTGR2: (cell type enhanced, 21.5 nCPM)
- PURG: (cell type enhanced, 42.0 nCPM)
- SLC25A26: (cell type enhanced, 87.2 nCPM)
- EEF1G: (cell type enhanced, 33.8 nCPM)
- MAN2A2: (cell type enhanced, 106.5 nCPM)
- SLCO3A1: (cell type enhanced, 800.4 nCPM)
- TPPP (tubulin polymerization promoting protein): (cell type enhanced, 125.0 nCPM)
- YPEL2: (cell type enhanced, 314.6 nCPM)
- PCDH17: (cell type enhanced, 141.7 nCPM)
- FAM20C: (cell type enhanced, 25.5 nCPM)
- TTLL7 (tubulin tyrosine ligase like 7): (cell type enriched, 1906.9 nCPM)
- SDHA: (cell type enhanced, 52.3 nCPM)
- TOP3A: (cell type enhanced, 20.7 nCPM)
- USP13: (cell type enhanced, 57.2 nCPM)
- FRMD5: (cell type enhanced, 2998.8 nCPM)
- DCAF17: (cell type enhanced, 64.7 nCPM)
- NOVA1: (cell type enhanced, 566.3 nCPM)
- GPRC5B: (cell type enhanced, 388.7 nCPM)
- PLCH2: (cell type enhanced, 36.0 nCPM)
- ADAMTS13 (ADAM metallopeptidase with thrombospondin type 1 motif 13): (cell type enhanced, 8.4 nCPM)
- TPD52L2: (cell type enhanced, 38.6 nCPM)
- NMUR2: (cell type enhanced, 11.9 nCPM)
- NAPEPLD: (cell type enhanced, 263.3 nCPM)
- CTTNBP2: (cell type enhanced, 459.3 nCPM)
- GRIA4 (glutamate ionotropic receptor AMPA type subunit 4): (cell type enhanced, 549.2 nCPM)
- CTNNA3: (group enriched, 5017.4 nCPM)
- ZKSCAN7: (cell type enhanced, 9.7 nCPM)
- SEPTIN7: (cell type enhanced, 2033.4 nCPM)
- ST6GALNAC6: (cell type enhanced, 3.8 nCPM)
- ALG9: (cell type enhanced, 30.7 nCPM)
- ANLN: (cell type enhanced, 484.2 nCPM)
- NDUFS1: (cell type enhanced, 91.2 nCPM)
- IPO4: (cell type enhanced, 1.8 nCPM)
- LANCL1 (LanC like glutathione S-transferase 1): (cell type enhanced, 662.4 nCPM)
- CDK18: (cell type enriched, 552.9 nCPM)
- AC145212.1: (group enriched, 126.8 nCPM)
- ATL1: (cell type enhanced, 196.1 nCPM)
